Gene list: Peripheral Pulmonary Artery Stenosis
Species: Homo sapiens
Database: Harmonizome dataset DisGeNET Gene-Disease Associations
Description: Stenosis of a peripheral branch of the pulmonary artery. (Human Phenotype Ontology, HP_0004969)
Link: https://www.disgenet.org/browser/0/1/0/C0345030
Set type: disease
Association: gene-disease associations curated from genetic association studies
Measurement: genetic association by data aggregation from genome-wide association and other genetic association studies

Genes (23):
BAZ1B, BCOR, CCNQ, CLIP2, DLX3, ELN, FGFR1, GTF2I, GTF2IRD1, JAG1, LIMK1, MGP, MLXIPL, NOTCH2, PIGL, PIGN, PPP1CB, RFC2, RNF213, SKIC2, SKIC3, TBL2, UBE2A
